peptidyl-asparagine modification (GO:0018196)
Caenorhabditis elegans, WormEnrichr library GO Biological Process AutoRIF

Set type: genes linked to the term through PubMed papers that mention both

Genes (18):
unc-49, algn-7, daf-16, set-1, ribo-1, ptc-1, set-16, osm-3, set-2, ptc-2, stt-3, sgk-1, ogt-1, vha-19, che-11, osm-6, akt-1, Y82E9BR.3
